Non-Ketotic Hyperglycinemia
Rattus norvegicus, PathWhiz, Enrichment Map gene sets

Identifier: PW000209
Note: members projected from human orthologs

Genes (21):
Amt Gars1 Gamt Gcat Psph Dld Gnmt Gatm Shmt2 Sars1 Phgdh Shmt1 Dmgdh Sardh Sds Aldh2 Srr Maoa Psat1 Cth Agxt
